lead ion transmembrane transporter activity
Gallus gallus, Gene Ontology annotations

Enables the transfer of lead (Pb) ions from one side of a membrane to the other.

Identifier: GO:0015094
Parent terms: is a metal ion transmembrane transporter activity
Aspect: molecular function
Evidence codes: IBA biological aspect of ancestor; IEA electronic annotation

Genes annotated directly (1):
- SLC11A2 (solute carrier family 11 member 2): enables, IBA; IEA
